cellular response to vitamin
Homo sapiens, Harmonizome dataset GO Biological Process Annotations 2015

Any process that results in a change in state or activity of a cell (in terms of movement, secretion, enzyme production, gene expression, etc.) as a result of a vitamin stimulus. (Gene Ontology, GO_0071295)

Link: http://amigo.geneontology.org/amigo/term/GO:0071295
Set type: biological process

Genes (10):
SFRP1 COL1A1 GAS6 PPARG LEP ITGB1 IL15 MDM2 BGLAP TNC
